# developmental growth involved in morphogenesis

Organism: Homo sapiens
Source: Gene Ontology annotations
Aspect: biological process
Evidence codes: ISS sequence or structural similarity

The increase in size or mass of an anatomical structure that contributes to the structure attaining its shape.

Genes annotated directly (1):
- WNT7B (Wnt family member 7B): involved in, ISS

Further genes annotated to more specific terms (76):
- ADCY10 (adenylate cyclase 10)
- ADPRHL1 (ADP-ribosylhydrolase like 1)
- ALCAM (activated leukocyte cell adhesion molecule)
- APP (amyloid beta precursor protein)
- AUTS2 (activator of transcription and developmental regulator AUTS2)
- BDNF (brain derived neurotrophic factor)
- BIN3 (bridging integrator 3)
- BMP4 (bone morphogenetic protein 4)
- BSG (basigin (Ok blood group))
- C9orf72 (C9orf72-SMCR8 complex subunit)
- CDK5 (cyclin dependent kinase 5)
- CDKL3 (cyclin dependent kinase like 3)
- CLSTN3 (calsyntenin 3)
- COBL (cordon-bleu WH2 repeat protein)
- CPNE1 (copine 1)
- CTDSPL2 (CTD small phosphatase like 2)
- CTNNB1 (catenin beta 1)
- CYFIP1 (cytoplasmic FMR1 interacting protein 1)
- CYFIP2 (cytoplasmic FMR1 interacting protein 2)
- DCLK1 (doublecortin like kinase 1)
- EDN1 (endothelin 1)
- EDN2 (endothelin 2)
- EDN3 (endothelin 3)
- EDNRA (endothelin receptor type A)
- EFNA5 (ephrin A5)
- EIF2AK4 (eukaryotic translation initiation factor 2 alpha kinase 4)
- FGF1 (fibroblast growth factor 1)
- FGF10 (fibroblast growth factor 10)
- FGFR2 (fibroblast growth factor receptor 2)
- FLRT1 (fibronectin leucine rich transmembrane protein 1)
- FLRT3 (fibronectin leucine rich transmembrane protein 3)
- IMPACT (impact RWD domain protein)
- ITGA4 (integrin subunit alpha 4)
- KIF26B (kinesin family member 26B)
- LHX1 (LIM homeobox 1)
- LLPH (LLP homolog, long-term synaptic facilitation factor)
- MAP1B (microtubule associated protein 1B)
- MESP1 (mesoderm posterior bHLH transcription factor 1)
- MIR195 (microRNA 195)
- NKD1 (NKD inhibitor of Wnt signaling pathway 1)
- NLGN3 (neuroligin 3)
- NOTCH1 (notch receptor 1)
- NPR2 (natriuretic peptide receptor 2)
- NRN1 (neuritin 1)
- NRN1L (neuritin 1 like)
- NRP1 (neuropilin 1)
- NRP2 (neuropilin 2)
- POSTN (periostin)
- PPP3CB (protein phosphatase 3 catalytic subunit beta)
- PRICKLE1 (prickle planar cell polarity protein 1)
- PRKG1 (protein kinase cGMP-dependent 1)
- RARG (retinoic acid receptor gamma)
- S100B (S100 calcium binding protein B)
- S1PR1 (sphingosine-1-phosphate receptor 1)
- SALL1 (spalt like transcription factor 1)
- SEMA3A (semaphorin 3A)
- SEMA3F (semaphorin 3F)
- SEMA5A (semaphorin 5A)
- SEMA5B (semaphorin 5B)
- SH3GL2 (SH3 domain containing GRB2 like 2, endophilin A1)
- SLC39A12 (solute carrier family 39 member 12)
- SLC9A6 (solute carrier family 9 member A6)
- SLIT1 (slit guidance ligand 1)
- SLIT2 (slit guidance ligand 2)
- SLIT3 (slit guidance ligand 3)
- SNX32 (sorting nexin 32)
- SOX9 (SRY-box transcription factor 9)
- SSNA1 (SS nuclear autoantigen 1)
- ST8SIA2 (ST8 alpha-N-acetyl-neuraminide alpha-2,8-sialyltransferase 2)
- TMEM108 (transmembrane protein 108)
- TNN (tenascin N)
- TSC22D4 (TSC22 domain family member 4)
- ULK1 (unc-51 like autophagy activating kinase 1)
- ULK2 (unc-51 like autophagy activating kinase 2)
- USP9X (ubiquitin specific peptidase 9 X-linked)
- WASF1 (WASP family member 1)

Identifier: GO:0060560
Synonyms: differential growth
Parent terms: is a developmental growth; part of anatomical structure morphogenesis
Child terms with annotated genes: growth involved in heart morphogenesis (5); axis elongation (7); growth plate cartilage chondrocyte growth (3); unidimensional cell growth (2); nephric duct elongation (1); collateral sprouting (6); ureteric bud elongation (3); prostate gland morphogenetic growth (2); ureteric bud invasion (2); neuron projection extension (53)
